Organism: Mus musculus
Source: miEAA, GO Annotations indirect mature

microRNAs (63):
mmu-miR-1192 mmu-miR-1195 mmu-miR-1199-5p mmu-miR-122-5p mmu-miR-124-3p mmu-miR-138-5p mmu-miR-143-5p mmu-miR-149-5p mmu-miR-15a-5p mmu-miR-1896 mmu-miR-1912-3p mmu-miR-1929-5p mmu-miR-1958 mmu-miR-19b-3p mmu-miR-1b-5p mmu-miR-21a-5p mmu-miR-223-3p mmu-miR-24-3p mmu-miR-26a-5p mmu-miR-290a-5p mmu-miR-292a-5p mmu-miR-297a-5p mmu-miR-297b-3p mmu-miR-298-5p mmu-miR-29a-3p
mmu-miR-29b-3p mmu-miR-3065-5p mmu-miR-3082-5p mmu-miR-3089-5p mmu-miR-30e-5p mmu-miR-3106-5p mmu-miR-324-3p mmu-miR-329-3p mmu-miR-335-5p mmu-miR-340-5p mmu-miR-3471 mmu-miR-34b-5p mmu-miR-362-3p mmu-miR-362-5p mmu-miR-363-5p mmu-miR-466a-3p mmu-miR-466b-3p mmu-miR-466c-3p mmu-miR-466d-3p mmu-miR-466e-3p mmu-miR-466f-3p mmu-miR-466i-3p mmu-miR-466m-3p mmu-miR-466n-3p mmu-miR-466o-3p
mmu-miR-466p-3p mmu-miR-466q mmu-miR-467g mmu-miR-495-3p mmu-miR-5119 mmu-miR-5135 mmu-miR-546 mmu-miR-669f-3p mmu-miR-706 mmu-miR-709 mmu-miR-7b-5p mmu-miR-877-3p mmu-miR-9-5p

microRNA set: protein-containing complex localization (GO:0031503)
